TBX18 (T-box transcription factor 18)
Homo sapiens, ChEA3 tissue library, other lower GI

Content: genes co-expressed with the factor in samples of this tissue

Co-expressed genes (300):
OR5P1P, AC021876.4, TATDN2P3, TXNP5, OR10A3, OR5P3, RPE65, OR5P4P, SOX2, KCNQ5, SLC6A15, EPHA3, OR5P2, PAX9, RBM17P1, NMU, GFRA1, VIT, OVCH2, DSC3, TEX47, HMGCLL1, ST13P16, SH3GL3, ANKRD20A10P,
LHX8, PPP1R3A, H1-6, ZNF804B, OR5E1P, SGO1P1, RP11-415I12.2, GRHL3, PAICSP4, TMPRSS11A, SOSTDC1, TOPORSLP, RP11-424I3.1, ANLN, ARL2BPP5, SOX21, CSE1L, FBN2, GRID2, EPHA7, RP11-119H12.4, MID1, CSRNP3, RP11-50D9.4, AP000857.2,
DPPA2P1, RP11-529A4.4, AJUBA, CDH6, EYA4, RP11-656G20.1, SSX1, TEX15, DUTP3, HNRNPCP6, MTND4LP9, KCNB2, RP4-789D17.4, RP11-365D23.2, CRIPTOP7, SOD2P1, RP11-554D14.4, TRIM53CP, IL1RAPL2, AC009237.17, AC009238.7, RPL18AP14, RASSF8, KRT75, CTD-2339M3.1,
IGFL1, HOXC13, TRIM51BP, MAGEC2, MAGEA11, MAGEC1, TRIM49C, FLG, LEUTX, PRAMEF2, LRRN4, GJA8, CTD-2127O16.2, KRT6A, OR2T3, TRIM53AP, TRIM49, RP11-432M8.17, SUMO2P1, MRPL49P2, FOXR2, TENT5D, CLDN16, GTF3AP2, TRIM43,
RP11-548K12.4, RP11-432M8.11, MRPL45P1, CT47A7, WFDC9, TRBV7-4, TRIM49D1, RP11-322L17.1, TRIM53BP, MAGEA12, AC009237.16, CNTNAP4, MRGPRX1, FAT2, FSCB, IGFL1P1, RP11-698E18.1, ZNF804A, PRAMEF34P, RP1-253B10.1, SSX2, RP11-688H10.1, PRAMEF27, PRAMEF5, SEPTIN14P12,
AC093698.4, SELENOV, TRBV5-7, H2BW1, CTC-432M15.3, MAP1B, OR5AW1P, MARK2P5, CTC-459F4.7, UBTFL3, MYL7, RP11-807H22.6, RP11-366M4.19, PEG10, SPOCK2, LONRF2P1, AC005758.1, RP11-554D14.3, AC009238.8, CAPNS2, GRIN2B, RP11-134E15.1, PRH1, OR13K1P, AC002075.3,
BCRP9, H2AC9P, AP000705.6, RP11-321E2.8, FKBP1AP2, USP9YP28, ABLIM1, SBK2, OR2T2, COL11A1, MTND2P23, RP4-775C13.3, GPR87, PDSS1P2, AC254944.1, CARS1P2, RP11-811I15.1, DHFRP1, RP11-447G11.1, CDH2, RP11-12D5.3, IBSP, MBD3L2, TRBV5-8, TRBV5-4,
HMGN1P17, GYG1P2, RP11-432M8.9, PRAMEF12, PCDHAC2, LSM1P1, AGKP1, RP11-556O9.3, TAF9P3, RP11-292B8.2, RP11-548B3.3, LDHAL6DP, AMBN, RGS7, PLK2, WNT10A, PRDM13, TEX36, UPK3B, KRTAP19-7, PRPF19P1, RARRES2P8, RP11-478L17.1, SSU72L1, GNG5B,
RP11-25D10.2, CTB-56J15.1, RP11-321E2.13, AC000362.1, OR7E19P, AC019097.7, CLDN1, MBD3L3, TRBV7-7, SLITRK6, SSU72L4, CALHM4, HMGN1P2, OFD1P4Y, RP11-432M8.8, RPS3AP42, KLK5, OR2T11, YWHAQP9, PDCL2, UBA2, CTB-161J7.2, PRAMEF8, RP11-85L21.5, MTRNR2L6,
HS3ST5, CDK6, RP11-777B9.1, RP11-592P9.3, TRBV17, BNC2, AC104389.32, SNRPD2P2, TRIP13, CDK15, RP1-179P9.3, ALPK2, WFDC10A, KRT80, OR2G6, NPM1, PTPN13, VN1R76P, SSU72L6, NTNG1, RP11-466C23.5, RPS15AP3, EXO1, AC090774.2, ALK,
NDUFB4P2, RP11-69L16.6, TBX5, HDAC9, IL1RAPL1, HEATR1, TP63, STON2, RANP2, RP11-188I24.1, URI1, KLHL11, KCNT2, COL21A1, NFU1P2, RBM17P3, RP11-560I19.2, IGFBPL1, RP11-618N24.1, TRBV12-2, KIF23, FAT3, CAPNS1P1, SLC7A5, CTC-534B23.1,
HS6ST2, RP11-746M1.2, DMRTA2, RP11-554D14.5, STOX2, CRLS1, TBX20, TARDBPP1, RPL36AP33, CTD-2372A4.1, ROR1, GAL3ST3, KLF18, WFDC13, RP11-252I13.1, PTPRZ1, ADGRL3, RP11-167P23.4, CTD-2535P7.2, PRAMEF4, RP11-1079J22.1, RP11-1324A7.2, RP11-476J6.1, RP4-663N10.2, RP11-702C7.2
